GO term: ectodermal placode formation
Species: Danio rerio
Database: Gene Ontology annotations
Description: The developmental process in which an ectodermal placode forms. An ectodermal placode is a thickening of the ectoderm that is the primordium of many structures derived from the ectoderm.
Identifier: GO:0060788
Parent terms: is a anatomical structure formation involved in morphogenesis; part of ectodermal placode morphogenesis
Child terms with annotated genes: lens placode formation (5); olfactory placode formation (3); otic placode formation (17)
Aspect: biological process
Evidence codes: IGI genetic interaction; IMP mutant phenotype

Genes annotated directly (3):
- fgf8a (fibroblast growth factor 8a): acts upstream of or within, IMP PMID:20885782
- gata3 (GATA binding protein 3): acts upstream of or within, IGI with ZFIN:ZDB-MRPHLNO-061106-7, ZFIN:ZDB-MRPHLNO-080220-1, ZFIN:ZDB-MRPHLNO-080226-1, ZFIN:ZDB-MRPHLNO-101026-8 PMID:20885782
- tfap2a (transcription factor AP-2 alpha): acts upstream of or within, IGI with ZFIN:ZDB-MRPHLNO-061106-7, ZFIN:ZDB-MRPHLNO-080220-1, ZFIN:ZDB-MRPHLNO-080226-1, ZFIN:ZDB-MRPHLNO-101026-8 PMID:20885782

Further genes annotated to more specific terms (19):
- axin1 (axin 1)
- chrd (chordin)
- dlx3b (distal-less homeobox 3b)
- dlx4b (distal-less homeobox 4b)
- fgf3 (fibroblast growth factor 3)
- foxh1 (forkhead box H1)
- fsta (follistatin a)
- hnf1ba (HNF1 homeobox Ba)
- msx1b (muscle segment homeobox 1b)
- msx2b (muscle segment homeobox 2b)
- msx3 (muscle segment homeobox 3)
- pax8 (paired box 8)
- rax (retina and anterior neural fold homeobox)
- smad5 (SMAD family member 5)
- sox3 (SRY-box transcription factor 3)
- sox9a (SRY-box transcription factor 9a)
- stm (starmaker)
- tdgf1 (teratocarcinoma-derived growth factor 1)
- wnt11f2 (wnt 11, family member 2)
